Organism: Mus musculus
Source: MSigDB 2026.2.Mm, Mammalian Phenotype Ontology

Members (24):
- Gnl2 (guanine nucleotide binding protein nucleolar 2)
- Fstl1 (follistatin-like 1)
- Hck (Hck proto-oncogene, Src family tyrosine kinase)
- Trex1 (three prime repair exonuclease 1)
- Ltbp3 (latent transforming growth factor beta binding protein 3)
- Fat3 (FAT atypical cadherin 3)
- Plppr5 (phospholipid phosphatase related 5)
- Cngb3 (cyclic nucleotide gated channel beta 3)
- Itgb6 (integrin beta 6)
- Wwtr1 (WW domain containing transcription regulator 1)
- Dcaf8 (DDB1 and CUL4 associated factor 8)
- Selenon (selenoprotein N)
- Btbd7 (BTB domain containing 7)
- Meis3 (Meis homeobox 3)
- Hycc1 (hyccin PI4KA lipid kinase complex subunit 1)
- Cabin1 (calcineurin binding protein 1)
- Mpp1 (membrane protein, palmitoylated)
- Mfap4 (microfibrillar-associated protein 4)
- Prkab1 (protein kinase, AMP-activated, beta 1 non-catalytic subunit)
- Fnip1 (folliculin interacting protein 1)
- Chfr (checkpoint with forkhead and ring finger domains)
- Ccdc198 (coiled-coil domain containing 198)
- Marchf6 (membrane associated ring-CH-type finger 6)
- Lamc2 (laminin, gamma 2)

Gene set: MP_DECREASED_LUNG_ELASTANCE
reduced ability of the lung to recoil toward its resting dimensions upon removal of pressure without disruption, usually expressed as the unit volume of change in the lung per unit of decreased pressure change; the reciprocal of compliance
Exact source: MP:0011045
